# MP_ABNORMAL_IGG3_LEVEL

Organism: Mus musculus
Source: MSigDB 2026.2.Mm, Mammalian Phenotype Ontology

deviation from the normal levels of immunoglobulin class G3 level

Members (110):
- Abcb1a (ATP-binding cassette, sub-family B member 1A)
- Adgrg3 (adhesion G protein-coupled receptor G3)
- Aicda (activation-induced cytidine deaminase)
- Atm (ataxia telangiectasia mutated)
- Bach2 (BTB and CNC homology, basic leucine zipper transcription factor 2)
- Birc3 (baculoviral IAP repeat-containing 3)
- Blnk (B cell linker)
- Bst1 (bone marrow stromal cell antigen 1)
- Btk (Bruton agammaglobulinemia tyrosine kinase)
- Card11 (caspase recruitment domain family, member 11)
- Ccr6 (C-C motif chemokine receptor 6)
- Ccr7 (C-C motif chemokine receptor 7)
- Cd180 (CD180 antigen)
- Cd19 (CD19 antigen)
- Cd1d1 (CD1d1 antigen)
- Cd207 (CD207 antigen)
- Cd209b (CD209b antigen)
- Cd22 (CD22 antigen)
- Cd40 (CD40 antigen)
- Cd40lg (CD40 ligand)
- Cd79a (CD79A antigen (immunoglobulin-associated alpha))
- Cd81 (CD81 antigen)
- Cd83 (CD83 antigen)
- Ch25h (cholesterol 25-hydroxylase)
- Clec4a2 (C-type lectin domain family 4, member a2)
- Cr2 (complement receptor 2)
- Cyld (CYLD lysine 63 deubiquitinase)
- Dapp1 (dual adaptor for phosphotyrosine and 3-phosphoinositides 1)
- Dlk1 (delta like non-canonical Notch ligand 1)
- Dll1 (delta like canonical Notch ligand 1)
- Dok3 (docking protein 3)
- Dusp22 (dual specificity phosphatase 22)
- Ercc6l2 (excision repair cross-complementing rodent repair deficiency, complementation group 6 like 2)
- Esr1 (estrogen receptor 1 (alpha))
- Fas (Fas cell surface death receptor)
- Fcer1g (Fc receptor, IgE, high affinity I, gamma polypeptide)
- Fcgr2b (Fc receptor, IgG, low affinity IIb)
- Fcmr (Fc fragment of IgM receptor)
- Fli1 (Fli1 proto-oncogene, ETS transcription factor)
- Gapt (Grb2-binding adaptor, transmembrane)
- Gimap5 (GTPase, IMAP family member 5)
- Hoxc4 (homeobox C4)
- Hrh1 (histamine receptor H1)
- Icos (inducible T cell co-stimulator)
- Ifit2 (interferon-induced protein with tetratricopeptide repeats 2)
- Ifng (interferon gamma)
- Ifngr1 (interferon gamma receptor 1)
- Igha (immunoglobulin heavy constant alpha)
- Ighm (immunoglobulin heavy constant mu)
- Igll1 (immunoglobulin lambda-like polypeptide 1)
- Ikzf1 (IKAROS family zinc finger 1)
- Ikzf3 (IKAROS family zinc finger 3)
- Il13ra1 (interleukin 13 receptor, alpha 1)
- Il21r (interleukin 21 receptor)
- Il2rg (interleukin 2 receptor, gamma chain)
- Il5ra (interleukin 5 receptor, alpha)
- Itfg2 (integrin alpha FG-GAP repeat containing 2)
- Klra8 (killer cell lectin-like receptor, subfamily A, member 8)
- Lck (lck proto-oncogene, Src family tyrosine kinase)
- Lgals2 (lectin, galactose-binding, soluble 2)
- Lig4 (ligase IV, DNA, ATP-dependent)
- Lta (lymphotoxin A)
- Ly86 (lymphocyte antigen 86)
- Map4k3 (mitogen-activated protein kinase kinase kinase kinase 3)
- Mark2 (MAP/microtubule affinity regulating kinase 2)
- Mbl1 (mannose-binding lectin (protein A) 1)
- Msh2 (mutS homolog 2)
- Mybl1 (Myb proto-oncogene like 1)
- Myd88 (myeloid differentiation primary response gene 88)
- Nedd4 (neural precursor cell expressed, developmentally down-regulated 4)
- Nfatc1 (nuclear factor of activated T cells, cytoplasmic, calcineurin dependent 1)
- Nfkb1 (nuclear factor of kappa light polypeptide gene enhancer in B cells 1, p105)
- Nfkb2 (nuclear factor of kappa light polypeptide gene enhancer in B cells 2, p49/p100)
- Nfkbid (nuclear factor of kappa light polypeptide gene enhancer in B cells inhibitor, delta)
- Nhej1 (non-homologous end joining factor 1)
- Niban3 (niban apoptosis regulator 3)
- Pdcd1 (programmed cell death 1)
- Pik3ap1 (phosphoinositide-3-kinase adaptor protein 1)
- Pik3cd (phosphatidylinositol-4,5-bisphosphate 3-kinase catalytic subunit delta)
- Pip4k2c (phosphatidylinositol-5-phosphate 4-kinase, type II, gamma)
- Pitx3 (paired-like homeodomain transcription factor 3)
- Pld4 (phospholipase D family member 4)
- Pou2af1 (POU domain, class 2, associating factor 1)
- Prkcb (protein kinase C, beta)
- Ptgs2 (prostaglandin-endoperoxide synthase 2)
- Ptpn22 (protein tyrosine phosphatase, non-receptor type 22 (lymphoid))
- Rel (Rel proto-oncogene, NFKB subunit)
- Rgs13 (regulator of G-protein signaling 13)
- Rif1 (replication timing regulatory factor 1)
- Rnf168 (ring finger protein 168)
- Rnf8 (ring finger protein 8)
- Samsn1 (SAM domain, SH3 domain and nuclear localization signals, 1)
- Sh2b2 (SH2B adaptor protein 2)
- Sh2d1a (SH2 domain containing 1A)
- Sh2d3c (SH2 domain containing 3C)
- Sh3bp2 (SH3-domain binding protein 2)
- Sppl2a (signal peptide peptidase like 2A)
- Stat6 (signal transducer and activator of transcription 6)
- Tarm1 (T cell-interacting, activating receptor on myeloid cells 1)
- Tirap (toll-interleukin 1 receptor (TIR) domain-containing adaptor protein)
- Tnf (tumor necrosis factor)
- Tnfrsf13c (tumor necrosis factor receptor superfamily, member 13c)
- Tnfrsf21 (tumor necrosis factor receptor superfamily, member 21)
- Tnfrsf9 (tumor necrosis factor receptor superfamily, member 9)
- Tnip1 (TNFAIP3 interacting protein 1)
- Tyrobp (TYRO protein tyrosine kinase binding protein)
- Ung (uracil DNA glycosylase)
- Vav1 (vav guanine nucleotide exchange factor 1)
- Vav2 (vav guanine nucleotide exchange factor 2)
- Zc3h12a (zinc finger CCCH type containing 12A)

Exact source: MP:0020179
